Organism: Mus musculus
Source: miEAA, GO Annotations indirect mature

microRNAs (8):
mmu-miR-465b-5p mmu-miR-190a-5p mmu-miR-7b-5p mmu-miR-465c-5p mmu-miR-145a-5p mmu-miR-712-5p mmu-miR-465a-5p mmu-miR-344b-3p

microRNA set: positive regulation of thyroid hormone mediated signaling pathway (GO:0002157)
